Decreased Gastrocnemius Weight MP:0009422
Mus musculus, Enrichr library MGI Mammalian Phenotype Level 4 2024

Set type: genes associated with a phenotype
Resource: http://www.informatics.jax.org/

Genes (11):
Sacs, Myoz1, Hacd1, Zfp106, Selenon, Fst, Slc4a4, Ppargc1a, Stim1, Hottip, Mtm1
